PMC3470785-NIHMS377161-supplement-12.pdf-639-ZNF280B ZNF280B
Homo sapiens, Enrichr library Rummagene transcription factors

Study: PMC3470785
Set type: gene sets mined from supplementary tables of open-access papers
Resource: https://rummagene.com/

Genes (18):
ACRBP, ADCY4, ARHGAP24, C2CD4C, CARMIL1, CST9, CST9L, CST9LP1, FNTA, KRTDAP, LRATD2, MMD2, ODAD3, P3H2, RIPOR1, RPRD1B, SPATA33, ZNF148
